ALS2CL (Homo sapiens): relations recorded in MSigDB transcription factor motif sets

ALS2CL has its expression controlled by ETS2; JUN; LEF1; NFE2; STAT5A; STAT6; TCF3.